# abnormal adrenocorticotropin level

Organism: Mus musculus (genes given as human orthologs)
Source: Harmonizome dataset MPO Gene-Phenotype Associations
Set type: phenotype
Association: gene-phenotype associations from phenotyping studies of knockout mice
Measurement: association by various assays depending on phenotype

anomaly in the level of the pituitary hormone that stimulates the secretion of adrenal cortical steroids and induces growth of the adrenal cortex (Mammalian Phenotype Ontology, MP_0003966)

Genes (37):
- POMC (proopiomelanocortin)
- ANXA1 (annexin A1)
- INSM1 (INSM transcriptional repressor 1)
- SSTR2 (somatostatin receptor 2)
- CNR1 (cannabinoid receptor 1)
- TLR2 (toll like receptor 2)
- MC2R (melanocortin 2 receptor)
- PAX6 (paired box 6)
- GNRH1 (gonadotropin releasing hormone 1)
- LIF (LIF interleukin 6 family cytokine)
- CRH (corticotropin releasing hormone)
- STAR (steroidogenic acute regulatory protein)
- NOS2 (nitric oxide synthase 2)
- PCSK1 (proprotein convertase subtilisin/kexin type 1)
- CPE (carboxypeptidase E)
- PDE8B (phosphodiesterase 8B)
- OGN (osteoglycin)
- GRID2 (glutamate ionotropic receptor delta type subunit 2)
- PTGER1 (prostaglandin E receptor 1)
- LHX3 (LIM homeobox 3)
- UCN2 (urocortin 2)
- DDX20 (DEAD-box helicase 20)
- AGTR2 (angiotensin II receptor type 2)
- SOX2 (SRY-box transcription factor 2)
- CYP11B2 (cytochrome P450 family 11 subfamily B member 2)
- TBX19 (T-box transcription factor 19)
- CYP11A1 (cytochrome P450 family 11 subfamily A member 1)
- SCG5 (secretogranin V)
- CORT (cortistatin)
- AVPR1B (arginine vasopressin receptor 1B)
- NR3C1 (nuclear receptor subfamily 3 group C member 1)
- SERPINA6 (serpin family A member 6)
- LEP (leptin)
- ACD (ACD shelterin complex subunit and telomerase recruitment factor)
- PTGER3 (prostaglandin E receptor 3)
- NTRK2 (neurotrophic receptor tyrosine kinase 2)
- DRD2 (dopamine receptor D2)

Link: http://www.informatics.jax.org/searches/Phat.cgi?id=MP:0003966
